Organism: Homo sapiens
Source: Harmonizome dataset GO Biological Process Annotations 2023
Set type: biological process
Association: gene-biological process associations from curated gene annotations
Measurement: association by literature curation

Genes (13):
- ACTR10 (actin related protein 10)
- APEX1 (apurinic/apyrimidinic endodeoxyribonuclease 1)
- HDAC6 (histone deacetylase 6)
- HIF1A (hypoxia inducible factor 1 subunit alpha)
- HSBP1 (heat shock factor binding protein 1)
- MAPT (microtubule associated protein tau)
- MGARP (mitochondria localized glutamic acid rich protein)
- NEFL (neurofilament light chain)
- OPA1 (OPA1 mitochondrial dynamin like GTPase)
- SPAST (spastin)
- SYBU (syntabulin)
- TRAK1 (trafficking kinesin protein 1)
- TRAK2 (trafficking kinesin protein 2)

Set: axonal transport of mitochondrion
The directed movement of mitochondria along microtubules in nerve cell axons. (Gene Ontology, GO_0019896)
Link: http://amigo.geneontology.org/amigo/term/GO_0019896
